GO term: regulation of inositol trisphosphate biosynthetic process
Species: Mus musculus
Database: Gene Ontology annotations
Description: Any process that modulates the frequency, rate or extent of the chemical reactions and pathways resulting in the formation of inositol trisphosphate.
Identifier: GO:0032960
Synonyms: regulation of inositol trisphosphate anabolism; regulation of inositol trisphosphate biosynthesis; regulation of inositol trisphosphate formation; regulation of inositol trisphosphate synthesis; regulation of IP3 biosynthesis; regulation of IP3 biosynthetic process
Parent terms: is a regulation of inositol phosphate biosynthetic process
Regulates: regulates inositol trisphosphate biosynthetic process
Child terms with annotated genes: positive regulation of inositol trisphosphate biosynthetic process (7)
Aspect: biological process
Evidence codes: IEA electronic annotation; ISO sequence orthology

Genes annotated directly (3):
- Arrb1 (arrestin, beta 1): involved in, ISO
- Grk2 (G protein-coupled receptor kinase 2): involved in, ISO
- Ntsr1 (neurotensin receptor 1): involved in, ISO; IEA

Further genes annotated to more specific terms (7):
- Gper1 (G protein-coupled estrogen receptor 1)
- Lhcgr (luteinizing hormone/choriogonadotropin receptor)
- Myh9 (myosin, heavy polypeptide 9, non-muscle)
- P2ry1 (purinergic receptor P2Y, G-protein coupled 1)
- P2ry6 (pyrimidinergic receptor P2Y, G-protein coupled, 6)
- Plcd1 (phospholipase C, delta 1)
- Pou1f1 (POU domain, class 1, transcription factor 1)
